Organism: Homo sapiens
Source: Harmonizome dataset DisGeNET Gene-Phenotype Associations
Set type: phenotype
Association: gene-phenotype associations curated from genetic association studies
Measurement: genetic association by data aggregation from genome-wide association and other genetic association studies

Genes (16):
EZH2 NALCN TBX22 ABL1 TWIST2 KCNJ6 MYH3 CHD7 PIK3R1 RUNX2 ERF HUWE1 CTU2 SEMA3E PIEZO2 SPECC1L

Gene set: Dimple Chin
Link: https://www.disgenet.org/browser/0/1/0/C4317152
